Organism: Homo sapiens
Source: Enrichr library Jensen DISEASES Experimental 2025
Set type: genes associated with a disease
Resource: http://diseases.jensenlab.org/

Genes (1245):
A3GALT2, AAGAB, AAMP, AARS2, ABCA7, ABCB5, ABCC8, ABI1, ABL2, ABRAXAS2, ACAP3, ACHE, ACO2, ACOXL, ACSL6, ACTL6B, ACTN1, ACTR1A, ADAD1, ADAM15, ADAM30, ADAP1, ADCY3, ADCY7, ADO,
AGER, AGPAT1, AGPAT3, AHR, AIF1, AIRE, AKAP11, ALDH1A3, ALG11, ALG12, AMIGO3, AMZ1, ANKMY1, ANKRD26, ANKRD33B, ANKRD55, ANKRD65, AP4B1, AP5B1, APEH, APOBR, APOM, AQP12A, AQP12B, ARAP2,
ARFRP1, ARHGAP26, ARHGAP45, ARHGEF2, ARHGEF6, ARPC2, ARSI, ASH1L, ASIC2, ASXL1, ATAD3B, ATAD3C, ATF6B, ATG16L1, ATG4B, ATG5, ATP2A1, ATP2A2, ATP6V0A1, ATP6V0E1, ATP6V1F, ATP6V1G2, ATP6V1G3, ATP7B, ATP9B,
ATXN2, ATXN2L, AUH, AURKAIP1, B3GALT6, B3GNT2, BABAM2, BACH2, BAD, BAG6, BAIAP2, BANK1, BCAT2, BCL2L11, BCL2L15, BCL9L, BICD2, BIN1, BLM, BOK, BOLL, BORCS5, BRAP, BRD2, BRD7,
BRDT, BRICD5, BRS3, BRWD1, BSN, BTBD8, BTNL2, BTRC, C11orf68, C17orf67, C1GALT1C1L, C1orf141, C1orf53, C1orf74, C1QTNF12, C2, C2CD4D, C4A, C4B, C5orf47, C6orf132, C6orf15, C6orf47, C7orf33, C8orf89,
CA11, CACNA1S, CALHM4, CALHM5, CALHM6, CALM3, CAMK2A, CAMK2G, CAMSAP2, CAMTA1, CAPN10, CAPN11, CAPSL, CARD11, CARD9, CASKIN1, CASTOR1, CATIP, CATSPER3, CATSPERZ, CAVIN1, CBLL1, CCDC116, CCDC122, CCDC18,
CCDC181, CCDC187, CCDC8, CCDC82, CCDC85B, CCDC88B, CCHCR1, CCL1, CCL11, CCL13, CCL2, CCL20, CCL7, CCL8, CCND3, CCNL2, CCNY, CCR2, CCR5, CCR6, CCR7, CCRL2, CD226, CD244, CD27,
CD28, CD2BP2, CD40, CD40LG, CD5, CD6, CDC37, CDC42SE2, CDH1, CDH13, CDH22, CDH3, CDK18, CDKAL1, CDKN2A, CDKN2B, CDX1, CDYL2, CEBPA, CELSR3, CENPO, CENPP, CEP131, CEP72, CEP76,
CEP97, CERKL, CFB, CFDP1, CFL1, CFTR, CH25H, CHP1, CHP2, CHST5, CHST6, CHSY1, CISD1, CIT, CKS1B, CLEC16A, CLK2, CLN3, CMIP, CNN2, CNOT3, CNTF, CNTN1, COL23A1, COL7A1,
COMMD7, COMMD9, COQ8B, COX19, CPEB4, CPSF6, CPTP, CRB1, CREBL2, CRELD2, CREM, CRK, CRLF1, CRLS1, CRTC3, CSDC2, CSF2, CSF2RB, CSNK2B, CTH, CTIF, CTSD, CTSK, CTSS, CTSW,
CUEDC2, CUL1, CUL2, CXCL3, CXCL5, CXCR1, CXCR2, CXCR5, CYC1, CYLD, CYP21A2, CYP27C1, CYP2W1, CYTH1, D2HGDH, DACT3, DAGLA, DAGLB, DAP, DAW1, DBN1, DBP, DCBLD1, DCLRE1B, DCST1,
DCST2, DCTN4, DCTPP1, DDX20, DDX39B, DDX6, DENND1B, DGKD, DGKE, DGKH, DLD, DNAJC27, DNAJC28, DNAJC4, DNLZ, DNMT3A, DNMT3B, DNMT3L, DOCK8, DOK6, DOK7, DOP1A, DPCD, DR1, DRAP1,
DRC5, DSE, DTHD1, DUSP16, DUSP22, DUSP28, DUSP5, DVL1, DXO, DYRK3, EDEM2, EDN3, EEF1AKMT2, EFCAB8, EFCAB9, EFEMP2, EGFL8, EGLN2, EGR2, EHMT2, EIF2B4, EIF3C, EIF3CL, EIF6, ELAC1,
ELF1, ELK3, ELK4, ELL, ELMO1, EMILIN3, EMSY, ENDOU, ENOX1, ENSA, ENTR1, EP300, EPHB4, EPHX4, EPO, ERAP1, ERAP2, ERBB2, ERGIC1, ERRFI1, ESRRA, EVX1, EXD1, EXOSC4, EZH2,
F12, F5, FADS1, FADS2, FADS3, FAM171B, FAM20B, FAM53B, FAP, FARP2, FBXL15, FBXL18, FBXW11, FCAR, FCGR2A, FCGR3A, FCHSD2, FDPS, FDX2, FEN1, FERMT1, FGF21, FIBP, FKBP2, FKBP8,
FKBPL, FLAD1, FLNC, FNBP1L, FNDC1, FNDC3A, FNDC4, FNTB, FOS, FOSL1, FOSL2, FOXO1, FOXP1, FOXR1, FRMPD2, FUCA2, FUT1, FUT2, FYN, GAL3ST2, GALC, GART, GBF1, GBGT1, GCA,
GCKR, GET4, GHDC, GIGYF1, GIPC2, GLI3, GLS, GLYAT, GMCL2, GMEB2, GMPPB, GNA12, GNB2, GNG8, GNPDA1, GOLPH3L, GON4L, GOPC, GOT1, GPAA1, GPANK1, GPBAR1, GPR137, GPR18, GPR183,
GPR25, GPR35, GPR65, GPSM1, GPSM3, GPX4, GRB7, GRID2IP, GRIN3B, GRINA, GRK6, GSDMA, GSDMB, GSDMC, GTF2I, GTF2IRD1, GTF2IRD2, GTF3C2, HAVCR1, HCK, HCN3, HCRT, HDAC7, HECTD4, HES5,
HGFAC, HGH1, HHEX, HIF3A, HINT1, HIPK1, HLA-B, HLA-C, HLA-DMA, HLA-DMB, HLA-DOA, HLA-DOB, HLA-DPA1, HLA-DPB1, HLA-DQA1, HLA-DQA2, HLA-DQB2, HLA-DRA, HLA-DRB1, HLA-DRB5, HLA-F, HLA-G, HMGXB4, HMOX1, HNF4A,
HNRNPAB, HORMAD1, HORMAD2, HOXA1, HOXA10, HOXA11, HOXA13, HOXA2, HOXA3, HOXA4, HOXA5, HOXA6, HOXA7, HOXA9, HSD11B1, HSP90AB1, HSPA6, HTATSF1, ICAM1, ICAM3, ICAM4, ICAM5, ICOSLG, ID4, IDE,
IFIH1, IFNAR1, IFNG, IFNGR2, IFT172, IFT27, IFT81, IKZF1, IKZF3, IL10, IL10RB, IL12B, IL12RB2, IL15RA, IL17REL, IL18R1, IL18RAP, IL19, IL1R1, IL1R2, IL2, IL20, IL21, IL23R, IL26,
IL27, IL2RA, IL3, IL33R, IL5, IL7R, IMPG2, INAVA, ING5, INKA2, INPP5D, INPP5E, INPP5K, INSL4, INSL6, INTS11, IP6K1, IP6K2, IP6K3, IPMK, IPPK, IQCH, IQGAP1, IRF1, IRF2BP2,
IRF4, IRF5, IRF6, IRF8, IRGM, ISYNA1, ITGA4, ITGAL, ITGAV, ITGB6, ITGB8, ITLN1, ITLN2, ITPKC, ITPR3, IZUMO1, JAK2, JAZF1, JRKL, KAT6B, KCND3, KCNH4, KCNJ11, KCNK4, KCNN3,
KCP, KDELR2, KEAP1, KHDC4, KIF11, KIF1A, KIF21B, KIR2DL1, KIR2DL4, KIR3DL1, KIR3DL2, KPNA7, KRT222, KRT24, KRTCAP2, KRTCAP3, KSR1, KXD1, LACC1, LAMB1, LCOR, LEMD1, LEMD2, LENEP, LENG1,
LIF, LILRA6, LILRB2, LILRB3, LILRB5, LIME1, LINGO4, LIPA, LITAF, LMAN2, LMBR1, LMTK1, LNPEP, LPIN3, LPP, LPXN, LRP3, LRPAP1, LRRC2, LRRC32, LRRC3C, LRRK1, LRRK2, LRRN4, LSP1,
LST1, LTA, LTA4H, LTB, LTBP4, LTBR, LTF, LTV1, LY6G5B, LY75, LY9, LYRM7, LYZ, MACROD2, MAF1, MAGI1, MAGI3, MAML2, MAMSTR, MANBA, MAP3K8, MAPKAPK2, MAPRE1, MAX, MBOAT7,
MCCD1, MCM5, ME2, MED22, MIA, MICB, MIEN1, MLC1, MLN, MLST8, MMEL1, MMP24, MMP24OS, MMP9, MNX1, MOG, MOV10L1, MPV17, MRPL20, MRPL23, MRPL4, MRPL51, MRPL9, MRPS27, MST1,
MTAP, MTMR3, MTPAP, MTX1, MUC1, MUS81, MXD3, MXRA8, MYMX, MYO1C, MYRF, N4BP3, NAA25, NAB1, NBN, NCAPD2, NCF1, NCF4, NCKIPSD, NCOA5, NCR1, NCR3, NCR3LG1, NDFIP1, NDST2,
NDUFA3, NDUFAF8, NEK3, NEK5, NELFE, NEMP2, NEU1, NEU4, NFATC1, NFKB1, NFKB2, NFKBIA, NFKBIE, NFKBIL1, NFKBIZ, NHP2, NKD1, NKX2-3, NLRP2, NLRP7, NOD2, NOG, NOL4L, NOM1, NOTCH1,
NOTCH2, NOTCH4, NPIPB13, NPIPB7, NPIPB9, NPW, NR5A2, NRBP1, NSD1, NTHL1, NTN5, NUCB2, NUDT22, NUMBL, NUPR1, NUSAP1, NXPE1, NXPE2, NXPE3, NXPE4, OAZ3, OBP2B, OIP5, OPLAH, OR5AP2,
OR5AR1, OR5B21, OR5M1, OR9G1, OR9G4, ORMDL3, OSGIN2, OSM, OSMR, OTUD3, OVOL1, P2RX3, P2RY2, PAM, PANK4, PAPOLG, PARK7, PARP10, PBX2, PBXIP1, PCBD2, PDCD1, PDE4A, PDGFB, PDGFRB,
PER3, PEX13, PEX3, PF4, PFKFB3, PFKFB4, PFN3, PGAP3, PGP, PHACTR2, PHC2, PHF5A, PHTF1, PHYKPL, PIK3C2A, PIM3, PITPNA, PITX1, PKD1, PKIG, PKLR, PLA2G2A, PLA2G2E, PLA2G4A, PLA2R1,
PLAGL2, PLAU, PLB1, PLCB3, PLCG2, PLCH2, PLCL1, PLEC, PLEKHG6, PLEKHH2, PLGRKT, PMPCA, PMVK, PNKD, PNMA8C, PNMT, POFUT1, POLL, POLR1C, POLR2E, POLR3H, POMC, POP7, POU5F1, PPBP,
PPIF, PPIL2, PPM1G, PPP1R14B, PPP5C, PPT2, PRDM1, PRDX5, PRELID1, PRG2, PRG3, PRKAB1, PRKCB, PRKCD, PRKCQ, PRKD2, PRM1, PRM2, PRM3, PROCR, PRPF31, PRR5L, PRR7, PRRC2A, PRRT1,
PRXL2A, PRXL2B, PSD, PSMA6, PSMB8, PSMB9, PSMD3, PSMG1, PSMG2, PSMG4, PSORS1C1, PSORS1C2, PTCD2, PTGIR, PTPN2, PTPN22, PTPRC, PTPRK, PTRHD1, PUS10, PUSL1, PVALB, PVALEF, PWP2, PXDC1,
PXYLP1, PYGO2, R3HDML, RAB24, RAB26, RAB3IL1, RAB4B, RAB5C, RABEP2, RAD50, RAD51B, RAG1, RAP1A, RAPGEF3, RAPGEF6, RAPH1, RASGRP1, RASIP1, RAVER1, RBM17, RBPJ, RBX1, RCL1, REG4, REL,
REV3L, REX1BD, REXO2, RFT1, RGS12, RGS14, RICTOR, RIIAD1, RIMBP3C, RIPK2, RIT1, RLN1, RLN2, RMI2, RMND5B, RNASET2, RNF123, RNF146, RNF186, RNF5, RNFT1, RNPEPL1, RORA, RORC, ROS1,
RPL18, RPL26L1, RPL3, RPL7A, RPS6KA2, RPS6KA4, RPS6KB1, RPS9, RSBN1, RSPH3, RSPO3, RTEL1, RTN4RL2, RTP3, RTP5, RTTN, RUFY4, RUNX3, RUSC1, RXFP4, SACK1C, SACK1E, SAG, SAMD8, SART1,
SBNO2, SBSPON, SCAMP3, SCNN1A, SCNN1D, SCYGR6, SCYGR7, SCYGR8, SDF2L1, SDF4, SEC16A, SELP, SEMA6D, SENP7, SEPHS2, SEPTIN1, SERINC3, SERINC5, SETBP1, SETSIP, SFMBT1, SGF29, SH2B1, SH2D4B, SHARPIN,
SHC1, SKAP1, SKAP2, SLAIN2, SLC10A4, SLC11A1, SLC12A5, SLC12A9, SLC15A3, SLC19A2, SLC19A3, SLC22A23, SLC22A4, SLC22A5, SLC25A28, SLC26A3, SLC26A6, SLC29A1, SLC29A4, SLC2A13, SLC2A4RG, SLC34A1, SLC35B2, SLC35D1, SLC38A10,
SLC39A11, SLC39A8, SLC43A1, SLC43A3, SLC44A4, SLC48A1, SLC60A1, SLC60A2, SLC68A1, SLC6A7, SLC7A10, SLC9A3, SLC9A4, SLCO6A1, SMAD3, SMAD4, SMAD7, SMARCE1, SMCHD1, SMIM3, SMNDC1, SMURF1, SNAPC4, SNN, SNRPA,
SNX13, SNX17, SNX20, SNX32, SOCS1, SP110, SP140, SP140L, SPACA4, SPATC1, SPATS1, SPEF2, SPHK2, SPRED2, SPRY4, SPZ1, SRRT, SSBP4, SSRP1, ST7, STARD3, STAT1, STAT3, STAT4, STAT5A,
STAT5B, STIMATE, STK10, STK11, STK25, STMN3, STRN4, SUFU, SULT1A1, SULT1A2, SUN1, SURF1, SURF2, SURF6, SYNGR1, SYT11, SYT14, SYT8, TAB1, TAB2, TAF8, TAGAP, TAP1, TAP2, TAPBPL,
TAS1R3, TBC1D1, TBC1D10A, TBC1D10B, TCAP, TCERG1L, TCF19, TCF4, TDRKH, TEC, TEF, TENT4B, TEPSIN, TERF1, TET2, TEX48, TFPT, TFR2, TGFBR2, TGFBR3, THADA, THAP4, THBS3, THEM4, THEM5,
THEMIS, TIMD4, TIMM10, TM9SF2, TM9SF4, TMBIM1, TMC4, TMCO4, TMED10, TMEM109, TMEM132A, TMEM151B, TMEM17, TMEM170A, TMEM174, TMEM191C, TMEM231, TMEM233, TMEM258, TMEM259, TMEM278, TMEM50B, TMEM59L, TMEM89, TNF,
TNFRSF14, TNFRSF1A, TNFRSF4, TNFRSF6B, TNFRSF9, TNFSF11, TNFSF15, TNFSF18, TNFSF8, TNNI2, TNNT3, TNP2, TNPO3, TNRC18, TNXB, TOB2, TOM1, TOR3A, TPPP, TRAF3IP2, TRAF3IP3, TRAF6, TRAF7, TRAFD1, TRAPPC10,
TRAPPC3L, TRIB1, TRIM25, TRIM46, TRIP6, TRMT112, TRPS1, TSBP1, TSC2, TSEN34, TSGA10IP, TSPAN14, TTC33, TTC34, TTLL8, TTPAL, TTYH3, TUBD1, TUFM, TXNDC11, TYK2, UBA52, UBAC2, UBE2D1, UBE2J2,
UBE2L3, UBE3D, UBLCP1, UBTD2, UCN2, UFSP1, UGT3A1, UPK2, UQCC1, UQCC2, UQCRC1, USP36, UST, UTP14C, UTP25, UTS2, VAMP1, VAMP3, VCL, VEGFB, VGLL1, VMP1, VWA1, VWA8, WBP4,
WDR88, WDR97, WHR1, WNT2, WWOX, YDJC, YEATS4, YPEL1, YWHAE, ZAN, ZBTB12, ZBTB38, ZBTB40, ZBTB46, ZBTB7B, ZC3H15, ZCCHC24, ZDHHC4, ZFP36L1, ZFP57, ZFP90, ZFP91, ZGLP1, ZGPAT, ZHX3,
ZMIZ1, ZNF300, ZNF345, ZNF362, ZNF365, ZNF366, ZNF420, ZNF48, ZNF512, ZNF513, ZNF568, ZNF688, ZNF747, ZNF764, ZNF768, ZNF771, ZNF829, ZNF831, ZPBP, ZPBP2

Gene set: INFLAMMATORY BOWEL DISEASE
